Digestive tract
Homo sapiens, miEAA, TransmiR Tissues precursor

microRNAs (1378):
hsa-mir-505, hsa-mir-4439, hsa-mir-5682, hsa-mir-548aa-2, hsa-mir-152, hsa-mir-5194, hsa-mir-5190, hsa-mir-8057, hsa-mir-412, hsa-mir-660, hsa-mir-6742, hsa-mir-486-2, hsa-mir-1273h, hsa-mir-548f-3, hsa-mir-21, hsa-mir-3141, hsa-mir-3661, hsa-mir-19b-1, hsa-mir-150, hsa-mir-609, hsa-mir-4660, hsa-mir-504, hsa-mir-8054, hsa-mir-548l, hsa-mir-6811,
hsa-mir-6798, hsa-mir-429, hsa-mir-3127, hsa-mir-3144, hsa-mir-500a, hsa-mir-320e, hsa-mir-6739, hsa-mir-3064, hsa-mir-5087, hsa-mir-4440, hsa-mir-24-1, hsa-mir-3684, hsa-mir-4722, hsa-mir-1236, hsa-mir-6823, hsa-mir-4516, hsa-mir-4680, hsa-mir-3165, hsa-mir-3652, hsa-mir-6826, hsa-mir-6736, hsa-mir-6777, hsa-mir-544b, hsa-mir-576, hsa-mir-6516,
hsa-mir-944, hsa-mir-3179-2, hsa-mir-3714, hsa-mir-5090, hsa-mir-6511b-2, hsa-mir-6768, hsa-mir-938, hsa-mir-575, hsa-mir-3913-2, hsa-mir-4779, hsa-mir-6797, hsa-mir-128-1, hsa-mir-3176, hsa-mir-4329, hsa-mir-6077, hsa-mir-6858, hsa-mir-4786, hsa-mir-770, hsa-mir-4503, hsa-mir-6890, hsa-mir-4451, hsa-mir-1304, hsa-mir-7114, hsa-mir-6799, hsa-mir-8059,
hsa-mir-3690-1, hsa-mir-4726, hsa-mir-922, hsa-mir-4782, hsa-mir-129-1, hsa-mir-4763, hsa-mir-6072, hsa-mir-6844, hsa-mir-5001, hsa-mir-16-2, hsa-mir-184, hsa-mir-4798, hsa-mir-6827, hsa-mir-4803, hsa-mir-3129, hsa-mir-12121, hsa-mir-3928, hsa-mir-454, hsa-mir-371a, hsa-mir-5094, hsa-mir-3648-2, hsa-mir-4727, hsa-mir-3619, hsa-mir-503, hsa-mir-6074,
hsa-mir-1257, hsa-mir-4316, hsa-mir-6754, hsa-mir-876, hsa-mir-378h, hsa-mir-342, hsa-mir-133b, hsa-mir-4528, hsa-mir-6726, hsa-mir-637, hsa-mir-3185, hsa-mir-339, hsa-mir-613, hsa-mir-4776-2, hsa-mir-7161, hsa-mir-6881, hsa-mir-4302, hsa-mir-4714, hsa-mir-1206, hsa-mir-7156, hsa-mir-492, hsa-mir-658, hsa-mir-8087, hsa-mir-548au, hsa-mir-4433a,
hsa-mir-3944, hsa-mir-1911, hsa-mir-6884, hsa-mir-3922, hsa-mir-2355, hsa-mir-6510, hsa-mir-5687, hsa-mir-6846, hsa-mir-5580, hsa-mir-7515, hsa-mir-17, hsa-mir-4514, hsa-mir-1284, hsa-mir-646, hsa-mir-4443, hsa-mir-3978, hsa-mir-30c-1, hsa-mir-4436b-1, hsa-mir-5047, hsa-mir-320a, hsa-mir-4753, hsa-mir-4324, hsa-mir-29c, hsa-mir-425, hsa-mir-4253,
hsa-mir-4647, hsa-mir-6732, hsa-mir-6872, hsa-mir-6792, hsa-mir-4646, hsa-mir-147b, hsa-mir-1250, hsa-mir-592, hsa-mir-1266, hsa-mir-6766, hsa-mir-548ax, hsa-mir-132, hsa-mir-4795, hsa-mir-4678, hsa-mir-6787, hsa-mir-182, hsa-mir-6831, hsa-mir-1244-1, hsa-mir-4292, hsa-mir-7160, hsa-mir-3167, hsa-mir-486-1, hsa-mir-1324, hsa-mir-7847, hsa-mir-497,
hsa-mir-3140, hsa-mir-4784, hsa-mir-4310, hsa-mir-3122, hsa-mir-489, hsa-mir-4276, hsa-mir-4705, hsa-mir-4781, hsa-mir-4749, hsa-mir-7706, hsa-mir-548b, hsa-mir-125b-2, hsa-mir-6515, hsa-mir-4489, hsa-mir-2116, hsa-mir-1231, hsa-mir-6770-2, hsa-mir-511, hsa-mir-6776, hsa-mir-20a, hsa-mir-4425, hsa-mir-2277, hsa-mir-744, hsa-mir-4693, hsa-mir-4731,
hsa-mir-769, hsa-mir-2110, hsa-mir-3610, hsa-mir-3665, hsa-mir-939, hsa-mir-639, hsa-mir-4783, hsa-mir-383, hsa-mir-130b, hsa-mir-1322, hsa-mir-4669, hsa-let-7b, hsa-mir-1249, hsa-mir-606, hsa-mir-9900, hsa-mir-6068, hsa-mir-3161, hsa-mir-6829, hsa-mir-4508, hsa-mir-6859-3, hsa-mir-570, hsa-mir-3679, hsa-mir-4446, hsa-mir-130a, hsa-mir-372,
hsa-mir-615, hsa-mir-664a, hsa-mir-3173, hsa-let-7a-3, hsa-mir-3198-1, hsa-mir-93, hsa-mir-483, hsa-mir-6785, hsa-mir-589, hsa-mir-616, hsa-mir-4472-2, hsa-mir-7846, hsa-mir-675, hsa-mir-6883, hsa-mir-34c, hsa-mir-6771, hsa-mir-1289-2, hsa-mir-3142, hsa-mir-6746, hsa-mir-671, hsa-mir-3677, hsa-mir-6508, hsa-mir-5680, hsa-mir-6874, hsa-mir-449b,
hsa-mir-8075, hsa-mir-3659, hsa-mir-4638, hsa-mir-7854, hsa-mir-124-2, hsa-mir-10400, hsa-mir-16-1, hsa-mir-7978, hsa-mir-146b, hsa-mir-6851, hsa-mir-596, hsa-mir-761, hsa-mir-148a, hsa-mir-3180-5, hsa-mir-4492, hsa-mir-375, hsa-mir-105-1, hsa-mir-6850, hsa-mir-10a, hsa-mir-1292, hsa-mir-196a-1, hsa-mir-548u, hsa-mir-7705, hsa-mir-1205, hsa-mir-585,
hsa-mir-4255, hsa-mir-4667, hsa-mir-874, hsa-mir-103a-2, hsa-mir-6803, hsa-mir-6775, hsa-mir-4658, hsa-mir-6795, hsa-mir-4676, hsa-mir-548ac, hsa-mir-4481, hsa-mir-7850, hsa-mir-452, hsa-mir-451b, hsa-mir-1303, hsa-mir-3170, hsa-mir-30d, hsa-mir-6751, hsa-mir-9-1, hsa-mir-4748, hsa-mir-2052, hsa-mir-3675, hsa-mir-6818, hsa-mir-124-3, hsa-mir-4435-2,
hsa-mir-643, hsa-mir-608, hsa-mir-4447, hsa-mir-3680-2, hsa-mir-4703, hsa-mir-4664, hsa-mir-642a, hsa-mir-6862-1, hsa-mir-603, hsa-mir-298, hsa-mir-6828, hsa-mir-4259, hsa-mir-6840, hsa-mir-597, hsa-mir-4744, hsa-mir-301b, hsa-mir-2861, hsa-mir-362, hsa-mir-600, hsa-mir-6810, hsa-mir-6512, hsa-mir-4511, hsa-mir-3680-1, hsa-mir-6080, hsa-mir-6506,
hsa-mir-1289-1, hsa-mir-98, hsa-mir-4751, hsa-mir-361, hsa-mir-6728, hsa-mir-6770-3, hsa-mir-3194, hsa-mir-181a-1, hsa-mir-6848, hsa-mir-9-2, hsa-mir-3912, hsa-mir-320b-1, hsa-mir-196b, hsa-mir-3195, hsa-let-7e, hsa-mir-6747, hsa-mir-9851, hsa-mir-2909, hsa-mir-31, hsa-mir-4797, hsa-mir-5586, hsa-mir-6796, hsa-mir-125a, hsa-mir-3180-3, hsa-mir-15b,
hsa-mir-138-1, hsa-mir-6807, hsa-mir-759, hsa-mir-4442, hsa-mir-5091, hsa-mir-4761, hsa-mir-4666a, hsa-mir-4498, hsa-mir-6511a-4, hsa-mir-3678, hsa-mir-4737, hsa-mir-1262, hsa-mir-3188, hsa-mir-6886, hsa-mir-548at, hsa-mir-8079, hsa-mir-551b, hsa-mir-3132, hsa-mir-4644, hsa-mir-548ar, hsa-mir-195, hsa-mir-548f-1, hsa-mir-4499, hsa-mir-4645, hsa-mir-10525,
hsa-mir-624, hsa-mir-4488, hsa-mir-6821, hsa-mir-6864, hsa-mir-5003, hsa-mir-3935, hsa-mir-940, hsa-mir-3663, hsa-mir-4522, hsa-mir-101-1, hsa-mir-3618, hsa-mir-6755, hsa-mir-548aw, hsa-mir-6743, hsa-mir-10392, hsa-mir-3137, hsa-mir-5188, hsa-mir-4764, hsa-mir-6165, hsa-mir-653, hsa-mir-3655, hsa-mir-4677, hsa-mir-548o-2, hsa-mir-6764, hsa-mir-6782,
hsa-mir-6801, hsa-mir-591, hsa-mir-3180-1, hsa-mir-2682, hsa-mir-12119, hsa-mir-548j, hsa-mir-3145, hsa-mir-548an, hsa-mir-1912, hsa-mir-3125, hsa-mir-4418, hsa-mir-4315-1, hsa-mir-4536-2, hsa-mir-106b, hsa-mir-6749, hsa-mir-933, hsa-mir-137, hsa-mir-4639, hsa-mir-27a, hsa-mir-4674, hsa-mir-5571, hsa-mir-422a, hsa-mir-4423, hsa-mir-568, hsa-mir-1282,
hsa-mir-3117, hsa-mir-4648, hsa-mir-3128, hsa-mir-4254, hsa-mir-3116-1, hsa-mir-4683, hsa-mir-1323, hsa-mir-4720, hsa-mir-378e, hsa-mir-4685, hsa-let-7a-2, hsa-mir-6860, hsa-mir-3650, hsa-mir-877, hsa-mir-3977, hsa-mir-6781, hsa-mir-3646, hsa-mir-4686, hsa-mir-664b, hsa-mir-548ah, hsa-mir-6756, hsa-mir-6820, hsa-mir-4448, hsa-mir-765, hsa-mir-6769a,
hsa-mir-6866, hsa-mir-6514, hsa-mir-5584, hsa-mir-4435-1, hsa-mir-466, hsa-mir-4668, hsa-mir-4513, hsa-mir-5009, hsa-mir-4285, hsa-mir-6784, hsa-mir-522, hsa-mir-4480, hsa-mir-604, hsa-mir-551a, hsa-mir-8053, hsa-mir-378d-2, hsa-mir-5192, hsa-mir-1204, hsa-mir-3664, hsa-mir-5008, hsa-mir-555, hsa-mir-1183, hsa-mir-4524a, hsa-mir-621, hsa-mir-194-2,
hsa-let-7i, hsa-mir-4531, hsa-mir-3193, hsa-mir-7155, hsa-mir-4427, hsa-mir-1179, hsa-mir-659, hsa-mir-5582, hsa-mir-26a-1, hsa-mir-1278, hsa-mir-203b, hsa-mir-3158-1, hsa-mir-6877, hsa-mir-320b-2, hsa-mir-3688-2, hsa-mir-6779, hsa-mir-491, hsa-mir-1293, hsa-mir-200c, hsa-mir-6076, hsa-mir-1908, hsa-mir-3197, hsa-mir-4706, hsa-mir-558, hsa-mir-3174,
hsa-mir-10393, hsa-mir-6752, hsa-mir-135b, hsa-mir-3692, hsa-mir-12115, hsa-mir-4263, hsa-mir-185, hsa-mir-6790, hsa-mir-3614, hsa-mir-1976, hsa-mir-365a, hsa-mir-125b-1, hsa-mir-4533, hsa-mir-1302-10, hsa-mir-211, hsa-mir-562, hsa-mir-4421, hsa-mir-6839, hsa-mir-6748, hsa-mir-607, hsa-mir-4471, hsa-mir-6876, hsa-mir-4277, hsa-mir-4295, hsa-mir-6718,
hsa-mir-5587, hsa-mir-4251, hsa-mir-3671, hsa-mir-5089, hsa-mir-6745, hsa-mir-346, hsa-mir-580, hsa-mir-1253, hsa-mir-6885, hsa-mir-4315-2, hsa-mir-1302-3, hsa-mir-3179-3, hsa-mir-4642, hsa-mir-3688-1, hsa-mir-92a-1, hsa-mir-3202-2, hsa-mir-4496, hsa-mir-629, hsa-mir-3919, hsa-mir-6786, hsa-mir-3200, hsa-mir-6805, hsa-mir-6730, hsa-mir-12127, hsa-mir-6731,
hsa-mir-6753, hsa-mir-3666, hsa-mir-202, hsa-mir-4713, hsa-mir-4632, hsa-mir-455, hsa-mir-107, hsa-mir-4274, hsa-mir-766, hsa-mir-556, hsa-mir-5189, hsa-mir-548ak, hsa-mir-567, hsa-mir-4497, hsa-mir-4260, hsa-mir-23a, hsa-mir-6842, hsa-mir-11399, hsa-mir-6499, hsa-mir-6868, hsa-mir-4458, hsa-mir-4695, hsa-mir-8055, hsa-mir-12133, hsa-mir-5088,
hsa-mir-1178, hsa-mir-1267, hsa-mir-3926-1, hsa-mir-561, hsa-mir-8086, hsa-mir-3153, hsa-mir-4500, hsa-mir-548a-3, hsa-mir-6863, hsa-mir-410, hsa-mir-6834, hsa-mir-3198-2, hsa-mir-4716, hsa-mir-6763, hsa-mir-5588, hsa-mir-6789, hsa-mir-4297, hsa-mir-26a-2, hsa-mir-3126, hsa-mir-190b, hsa-mir-3920, hsa-mir-4476, hsa-mir-99b, hsa-mir-4434, hsa-mir-4734,
hsa-mir-28, hsa-mir-6740, hsa-mir-3686, hsa-mir-936, hsa-mir-3180-4, hsa-mir-12116, hsa-mir-6880, hsa-mir-4519, hsa-mir-7973-1, hsa-mir-4740, hsa-mir-1279, hsa-mir-7703, hsa-mir-6511a-2, hsa-mir-190a, hsa-mir-4653, hsa-mir-6806, hsa-mir-3150b, hsa-mir-4298, hsa-mir-335, hsa-mir-548bb, hsa-mir-4308, hsa-mir-1237, hsa-mir-6089-2, hsa-mir-27b, hsa-mir-4750,
hsa-mir-155, hsa-mir-146a, hsa-mir-1285-1, hsa-mir-4457, hsa-mir-6804, hsa-mir-554, hsa-mir-378a, hsa-mir-4525, hsa-mir-6729, hsa-mir-4444-2, hsa-mir-3929, hsa-mir-3133, hsa-mir-548q, hsa-mir-6500, hsa-mir-99a, hsa-mir-4290, hsa-mir-34b, hsa-mir-590, hsa-mir-30b, hsa-mir-8078, hsa-mir-1255a, hsa-mir-626, hsa-let-7f-2, hsa-mir-5706, hsa-mir-8485,
hsa-mir-6887, hsa-mir-579, hsa-mir-3936, hsa-mir-6124, hsa-mir-103a-1, hsa-mir-4441, hsa-mir-3143, hsa-mir-7849, hsa-mir-636, hsa-mir-3148, hsa-mir-642b, hsa-mir-3529, hsa-mir-3658, hsa-mir-3178, hsa-mir-6774, hsa-mir-6086, hsa-mir-1909, hsa-mir-6511a-3, hsa-mir-873, hsa-mir-1182, hsa-mir-1180, hsa-mir-7109, hsa-mir-3921, hsa-mir-3130-1, hsa-mir-15a,
hsa-mir-1252, hsa-mir-7976, hsa-mir-6879, hsa-mir-548v, hsa-mir-33a, hsa-mir-6134, hsa-mir-4258, hsa-mir-5092, hsa-mir-935, hsa-mir-29b-1, hsa-mir-6847, hsa-mir-3199-2, hsa-mir-409, hsa-mir-1301, hsa-mir-9901, hsa-mir-5589, hsa-mir-345, hsa-mir-548d-1, hsa-mir-4540, hsa-mir-1181, hsa-mir-6133, hsa-mir-1914, hsa-mir-7974, hsa-mir-665, hsa-mir-1843,
hsa-mir-1233-1, hsa-mir-6505, hsa-mir-3159, hsa-mir-498, hsa-mir-3146, hsa-mir-1298, hsa-mir-641, hsa-mir-369, hsa-mir-12129, hsa-mir-6817, hsa-mir-8072, hsa-mir-2467, hsa-mir-3155a, hsa-mir-4467, hsa-mir-4307, hsa-mir-10398, hsa-mir-3191, hsa-mir-6888, hsa-mir-4657, hsa-mir-4257, hsa-mir-1288, hsa-mir-2278, hsa-mir-4526, hsa-mir-18a, hsa-mir-1291,
hsa-mir-6502, hsa-mir-1203, hsa-mir-12124, hsa-mir-10394, hsa-mir-670, hsa-mir-129-2, hsa-mir-6733, hsa-mir-586, hsa-mir-6765, hsa-mir-4730, hsa-mir-3164, hsa-mir-548am, hsa-mir-5697, hsa-mir-7-1, hsa-mir-4312, hsa-mir-941-5, hsa-mir-499a, hsa-mir-6835, hsa-mir-4687, hsa-mir-1233-2, hsa-mir-4517, hsa-mir-6758, hsa-mir-5581, hsa-mir-6861, hsa-mir-8066,
hsa-mir-25, hsa-mir-374a, hsa-mir-5704, hsa-mir-128-2, hsa-mir-7151, hsa-mir-6780b, hsa-mir-6504, hsa-mir-4672, hsa-mir-6073, hsa-mir-191, hsa-mir-142, hsa-mir-3085, hsa-mir-3175, hsa-mir-4787, hsa-mir-6825, hsa-mir-545, hsa-mir-4701, hsa-let-7d, hsa-mir-199a-1, hsa-mir-4723, hsa-mir-8088, hsa-mir-105-2, hsa-mir-627, hsa-mir-887, hsa-mir-10399,
hsa-mir-584, hsa-mir-5699, hsa-mir-1248, hsa-mir-5696, hsa-mir-7977, hsa-mir-4473, hsa-mir-5579, hsa-mir-320c-2, hsa-mir-564, hsa-mir-5698, hsa-mir-6819, hsa-mir-548n, hsa-mir-7843, hsa-mir-92b, hsa-mir-942, hsa-mir-612, hsa-mir-5187, hsa-mir-9902-1, hsa-mir-3908, hsa-mir-4735, hsa-mir-625, hsa-mir-7111, hsa-mir-153-2, hsa-mir-500b, hsa-mir-484,
hsa-mir-4775, hsa-mir-4691, hsa-mir-33b, hsa-mir-3181, hsa-mir-424, hsa-mir-3119-2, hsa-mir-3157, hsa-mir-181c, hsa-mir-23c, hsa-mir-7-3, hsa-mir-8064, hsa-mir-1272, hsa-mir-6780a, hsa-let-7g, hsa-mir-1225, hsa-mir-661, hsa-mir-3139, hsa-let-7c, hsa-mir-12132, hsa-mir-373, hsa-mir-6750, hsa-mir-4736, hsa-mir-4698, hsa-mir-4785, hsa-mir-6793,
hsa-mir-6791, hsa-mir-4663, hsa-mir-451a, hsa-mir-4796, hsa-mir-1538, hsa-mir-3116-2, hsa-mir-5010, hsa-mir-1184-3, hsa-mir-6830, hsa-mir-4671, hsa-mir-1271, hsa-mir-1243, hsa-mir-6132, hsa-mir-3135a, hsa-mir-647, hsa-mir-3621, hsa-mir-3134, hsa-mir-4520-2, hsa-mir-1184-1, hsa-mir-3189, hsa-mir-1264, hsa-mir-200b, hsa-mir-548x-2, hsa-mir-4741, hsa-mir-1227,
hsa-mir-3192, hsa-mir-5700, hsa-mir-6511a-1, hsa-mir-3121, hsa-mir-6893, hsa-mir-3202-1, hsa-mir-4999, hsa-mir-140, hsa-mir-144, hsa-mir-326, hsa-mir-218-2, hsa-mir-6716, hsa-mir-618, hsa-mir-623, hsa-mir-6854, hsa-mir-3916, hsa-mir-3184, hsa-mir-6529, hsa-mir-181b-1, hsa-mir-6878, hsa-mir-3120, hsa-mir-3654, hsa-mir-6875, hsa-mir-1307, hsa-mir-4681,
hsa-mir-581, hsa-mir-183, hsa-mir-4323, hsa-mir-1915, hsa-mir-6727, hsa-mir-374b, hsa-mir-3611, hsa-mir-3136, hsa-mir-767, hsa-mir-574, hsa-mir-4512, hsa-mir-548z, hsa-mir-7150, hsa-mir-6845, hsa-mir-4724, hsa-mir-215, hsa-mir-634, hsa-mir-6070, hsa-mir-548ad, hsa-mir-4289, hsa-mir-1343, hsa-mir-6800, hsa-mir-4284, hsa-mir-640, hsa-mir-4444-1,
hsa-mir-6744, hsa-mir-193b, hsa-mir-6770-1, hsa-mir-583, hsa-mir-3682, hsa-mir-7845, hsa-mir-4707, hsa-mir-598, hsa-mir-8077, hsa-mir-6832, hsa-mir-198, hsa-mir-502, hsa-mir-19a, hsa-mir-10522, hsa-mir-3177, hsa-mir-1294, hsa-mir-4530, hsa-mir-676, hsa-mir-6721, hsa-mir-6862-2, hsa-mir-6867, hsa-mir-4478, hsa-mir-4437, hsa-mir-3681, hsa-mir-324,
hsa-mir-4523, hsa-mir-3138, hsa-mir-4466, hsa-mir-149, hsa-mir-588, hsa-mir-548s, hsa-mir-6079, hsa-mir-941-1, hsa-mir-421, hsa-mir-448, hsa-mir-6737, hsa-mir-3926-2, hsa-mir-8071-1, hsa-mir-187, hsa-mir-628, hsa-mir-378i, hsa-mir-1537, hsa-mir-4659b, hsa-mir-301a, hsa-let-7f-1, hsa-mir-4291, hsa-mir-100, hsa-mir-4742, hsa-mir-24-2, hsa-mir-5585,
hsa-mir-449c, hsa-mir-6081, hsa-mir-4521, hsa-mir-6822, hsa-mir-8085, hsa-mir-26b, hsa-mir-7108, hsa-mir-6808, hsa-mir-6767, hsa-mir-6513, hsa-mir-3130-2, hsa-mir-508, hsa-mir-4652, hsa-mir-6509, hsa-mir-548e, hsa-mir-550a-1, hsa-mir-4690, hsa-mir-4322, hsa-mir-550a-3, hsa-mir-138-2, hsa-mir-4450, hsa-mir-532, hsa-mir-4654, hsa-mir-4453, hsa-mir-571,
hsa-mir-4469, hsa-mir-3124, hsa-mir-193a, hsa-mir-5591, hsa-mir-3160-1, hsa-mir-4708, hsa-mir-548d-2, hsa-mir-7153, hsa-mir-1539, hsa-mir-3615, hsa-mir-126, hsa-mir-6812, hsa-mir-4485, hsa-mir-3131, hsa-mir-6873, hsa-mir-218-1, hsa-mir-12130, hsa-mir-4756, hsa-mir-644a, hsa-mir-212, hsa-mir-934, hsa-mir-4747, hsa-mir-578, hsa-mir-549a, hsa-mir-3690-2,
hsa-mir-548al, hsa-mir-5191, hsa-mir-4504, hsa-mir-4802, hsa-mir-3925, hsa-mir-6773, hsa-mir-4536-1, hsa-mir-614, hsa-mir-943, hsa-mir-181d, hsa-mir-6715a, hsa-mir-2681, hsa-mir-9718, hsa-mir-1302-11, hsa-mir-6089-1, hsa-mir-501, hsa-mir-6501, hsa-mir-7107, hsa-mir-657, hsa-mir-4766, hsa-mir-652, hsa-mir-5703, hsa-mir-7704, hsa-mir-200a, hsa-mir-4728,
hsa-mir-5692c-2, hsa-mir-6837, hsa-mir-4765, hsa-mir-4424, hsa-mir-145, hsa-mir-101-2, hsa-mir-4438, hsa-mir-3691, hsa-mir-3960, hsa-mir-1228, hsa-mir-12118, hsa-mir-4665, hsa-mir-1273c, hsa-mir-6894, hsa-mir-8082, hsa-mir-3972, hsa-mir-6871, hsa-mir-4326, hsa-mir-6853, hsa-mir-7110, hsa-mir-1226, hsa-mir-6717, hsa-mir-6869, hsa-mir-6855, hsa-mir-10396a,
hsa-mir-4633, hsa-mir-6761, hsa-mir-1200, hsa-mir-4721, hsa-mir-6082, hsa-mir-6857, hsa-mir-548t, hsa-mir-4256, hsa-mir-7848, hsa-mir-620, hsa-mir-5705, hsa-mir-3115, hsa-mir-1199, hsa-mir-3158-2, hsa-mir-1302-9, hsa-mir-1296, hsa-mir-4482, hsa-mir-1207, hsa-mir-3909, hsa-mir-4804, hsa-mir-7973-2, hsa-mir-4483, hsa-mir-10395, hsa-mir-8073, hsa-mir-5000,
hsa-mir-569, hsa-mir-4477a, hsa-mir-4768, hsa-mir-1913, hsa-mir-6836, hsa-mir-6783, hsa-mir-559, hsa-mir-587, hsa-mir-548c, hsa-mir-340, hsa-mir-5684, hsa-mir-5006, hsa-mir-196a-2, hsa-mir-4659a, hsa-mir-4666b, hsa-mir-4732, hsa-mir-4673, hsa-mir-656, hsa-mir-338, hsa-mir-1245b, hsa-mir-3940, hsa-mir-4641, hsa-mir-6759, hsa-mir-1469, hsa-mir-550a-2,
hsa-mir-8056, hsa-mir-6734, hsa-mir-4755, hsa-mir-330, hsa-mir-5689, hsa-mir-1184-2, hsa-mir-7856, hsa-mir-605, hsa-mir-548ag-2, hsa-mir-635, hsa-mir-4777, hsa-mir-1255b-2, hsa-mir-449a, hsa-mir-216a, hsa-mir-6838, hsa-mir-3651, hsa-mir-203a, hsa-mir-548h-2, hsa-mir-1972-1, hsa-mir-1276, hsa-mir-4799, hsa-mir-6852, hsa-mir-6813, hsa-mir-181a-2, hsa-mir-6090,
hsa-mir-5692b, hsa-mir-30e, hsa-mir-6809, hsa-mir-12114, hsa-mir-3605, hsa-mir-6075, hsa-mir-148b, hsa-mir-601, hsa-mir-921, hsa-mir-4534, hsa-mir-10523, hsa-mir-4635, hsa-mir-4320, hsa-mir-6859-1, hsa-mir-224, hsa-mir-4420, hsa-mir-2276, hsa-mir-7851, hsa-mir-3155b, hsa-mir-3179-1, hsa-mir-4266, hsa-let-7a-1, hsa-mir-3179-4, hsa-mir-7855, hsa-mir-6882,
hsa-mir-6760, hsa-mir-541, hsa-mir-6870, hsa-mir-6833, hsa-mir-4479, hsa-mir-7157, hsa-mir-8070, hsa-mir-1306, hsa-mir-1268b, hsa-mir-3151, hsa-mir-4515, hsa-mir-4433b, hsa-mir-7844, hsa-mir-1238, hsa-mir-210, hsa-mir-5708, hsa-mir-550b-1, hsa-mir-708, hsa-mir-4422, hsa-mir-3609, hsa-mir-4527, hsa-mir-3667, hsa-mir-4462, hsa-mir-12135, hsa-mir-7106,
hsa-mir-1972-2, hsa-mir-6815, hsa-mir-378j, hsa-mir-1910, hsa-mir-23b, hsa-mir-4733, hsa-mir-1281, hsa-mir-4474, hsa-mir-4767, hsa-mir-760, hsa-mir-9899, hsa-mir-4281, hsa-mir-1302-2, hsa-mir-6802, hsa-mir-6084, hsa-mir-3942, hsa-mir-5707, hsa-mir-6719, hsa-mir-762, hsa-mir-548p, hsa-mir-4684, hsa-mir-4757, hsa-mir-95, hsa-mir-1256, hsa-mir-6891,
hsa-mir-4452, hsa-mir-4640, hsa-mir-941-4, hsa-mir-6735, hsa-mir-6738, hsa-mir-6856, hsa-mir-29a, hsa-mir-4655, hsa-mir-6511b-1, hsa-mir-4771-1, hsa-mir-219a-1, hsa-mir-133a-1, hsa-mir-4296, hsa-mir-4282, hsa-mir-582, hsa-mir-5787, hsa-mir-941-2, hsa-mir-194-1, hsa-mir-5702, hsa-mir-8063, hsa-mir-4700, hsa-mir-548as, hsa-mir-4762, hsa-mir-3662, hsa-mir-3941,
hsa-mir-4709, hsa-mir-1229, hsa-mir-4739, hsa-mir-4306, hsa-mir-6769b, hsa-mir-1224, hsa-mir-370, hsa-mir-6895, hsa-mir-29b-2, hsa-mir-4789, hsa-mir-34a, hsa-mir-3163, hsa-mir-577, hsa-mir-630, hsa-mir-4794, hsa-mir-3660, hsa-mir-1286, hsa-mir-4774, hsa-mir-6794, hsa-mir-4754, hsa-mir-718, hsa-mir-3913-1, hsa-mir-3657, hsa-mir-32, hsa-mir-6865,
hsa-mir-5196, hsa-mir-8089, hsa-mir-30a, hsa-mir-663a, hsa-mir-4800, hsa-mir-595, hsa-mir-638, hsa-mir-4793, hsa-mir-12126, hsa-mir-9898, hsa-mir-8083, hsa-mir-6757, hsa-mir-153-1, hsa-mir-3150a, hsa-mir-611, hsa-mir-4771-2, hsa-mir-8067, hsa-mir-4269, hsa-mir-1234, hsa-mir-6814, hsa-mir-4656, hsa-mir-181b-2, hsa-mir-4449, hsa-mir-186, hsa-mir-96,
hsa-mir-593, hsa-mir-521-1, hsa-mir-1260b, hsa-mir-602, hsa-mir-139, hsa-mir-188, hsa-mir-4688, hsa-mir-6843, hsa-mir-6762, hsa-mir-5695, hsa-mir-10526, hsa-mir-151a, hsa-mir-6849, hsa-mir-4267, hsa-mir-11401, hsa-mir-1-2, hsa-mir-6125, hsa-mir-1287, hsa-mir-941-3, hsa-mir-6892, hsa-mir-3917, hsa-mir-617, hsa-mir-12122, hsa-mir-1470, hsa-mir-4301,
hsa-mir-22, hsa-mir-6129, hsa-mir-4651, hsa-mir-192, hsa-mir-296, hsa-mir-3943, hsa-mir-3939, hsa-mir-6741, hsa-mir-553, hsa-mir-3649, hsa-mir-711, hsa-mir-5690, hsa-mir-4662a, hsa-mir-5004, hsa-mir-3196, hsa-mir-4505, hsa-mir-9986, hsa-mir-5691, hsa-mir-4801, hsa-mir-632, hsa-mir-4470, hsa-mir-4637, hsa-mir-6841, hsa-mir-3613, hsa-mir-937,
hsa-mir-3180-2, hsa-mir-1277, hsa-mir-12136, hsa-mir-2054, hsa-mir-552, hsa-mir-4758, hsa-mir-4692, hsa-mir-619, hsa-mir-6816, hsa-mir-4710, hsa-mir-1290, hsa-mir-4743, hsa-mir-141, hsa-mir-7113, hsa-mir-10397, hsa-mir-649, hsa-mir-4506, hsa-mir-4745, hsa-mir-337, hsa-mir-1302-5, hsa-mir-7112, hsa-mir-6778, hsa-mir-9902-2, hsa-mir-4477b, hsa-mir-1825,
hsa-mir-548ay, hsa-mir-3190, hsa-mir-764, hsa-mir-648, hsa-mir-4634, hsa-mir-548k, hsa-mir-5093, hsa-mir-3973, hsa-mir-11181, hsa-mir-4287, hsa-mir-4769, hsa-mir-6772, hsa-mir-3166, hsa-mir-6824, hsa-mir-4535, hsa-mir-4712, hsa-mir-423, hsa-mir-4429, hsa-mir-4717, hsa-mir-548aq, hsa-mir-4738, hsa-mir-1245a, hsa-mir-3620, hsa-mir-6889, hsa-mir-4729,
hsa-mir-9-3, hsa-mir-3162, hsa-mir-3183
